Disease: alveolar soft part sarcoma
Species: Saccharomyces cerevisiae S288C
Database: Alliance of Genome Resources disease annotations
Description: A soft tissue cancer that is a slow growing tumor of an unknown origin that effects children and effects young adults.
Identifier: DOID:4239
Synonyms: adult alveolar soft part sarcoma; ASPS; childhood alveolar soft part sarcoma; pediatric alveolar soft part sarcoma
Parent terms: is a sarcoma; is a skeletal muscle cancer; is a Muscle Tissue Neoplasms
Evidence codes: IEA electronic annotation

Associated genes (1):
- UBX4 (Ubx4p): implicated via orthology, IEA based on ASPSCR1 (Hsa)
